N-acetylglucosaminyl-proteoglycan 4-beta-glucuronosyltransferase activity
Caenorhabditis elegans, Gene Ontology annotations

Catalysis of the reaction: 3-O-{alpha-D-GlcNAc-[(1->4)-beta-D-GlcA-(1->4)-alpha-D-GlcNAc](n)-(1->4)-beta-D-GlcA-(1->3)-beta-D-Gal-(1->3)-beta-D-Gal-(1->4)-beta-D-Xyl}-L-seryl-[protein] + UDP-alpha-D-glucuronate = 3-O-{[(1->4)-beta-D-GlcA-(1->4)-alpha-D-GlcNAc](n+1)-(1->4)-beta-D-GlcA-(1->3)-beta-D-Gal-(1->3)-beta-D-Gal-(1->4)-beta-D-Xyl}-L-seryl-[protein] + H+ + UDP.

Identifier: GO:0050509
Synonyms: N-acetylglucosaminyl-proteoglycan 4-b-glucuronosyltransferase activity
Parent terms: is a glucuronosyltransferase activity
Aspect: molecular function
Evidence codes: EXP inferred from experiment; IEA electronic annotation

Genes annotated directly (1):
- rib-2 (Exostosin-like-3 homolog): enables, EXP PMID:17237233; IEA
